Organism: Bos taurus
Source: Gene Ontology annotations
Aspect: cellular component
Evidence codes: IBA biological aspect of ancestor; IEA electronic annotation

Genes annotated directly (1):
- LSM8 (LSM8 homolog, U6 small nuclear RNA associated): part of, IEA; IBA

Genes annotated directly: part of, IBA (4):
LSM5, LSM4, LOC107132243, LSM7

Genes annotated directly: part of, IEA (4):
DDX39B LOC112442478 LOC112444378 LOC112447595

Complexes and other annotated entities (4):
- U6 spliceosomal RNA (ENSBTAG00000044849.2): part of, IEA
- lncRNA (ENSBTAG00000058126.1): part of, IEA
- U6 spliceosomal RNA (ENSBTAG00000044273.2): part of, IEA
- lncRNA (ENSBTAG00000069653.1): part of, IEA

GO term: U6 snRNP
A ribonucleoprotein complex that contains small nuclear RNA U6, the Lsm2-8 heptameric ring complex, as well as several proteins that are unique to the U6 snRNP, most of which remain associated with the U6 snRNA both while the U6 snRNP is free or assembled into the U4/U6 snRNP or into a series of spliceosomal complexes.
Identifier: GO:0005688
Synonyms: snRNP U6
Parent terms: is a spliceosomal snRNP complex
